Organism: Danio rerio
Source: Alliance of Genome Resources disease annotations
Evidence codes: IEA electronic annotation

Associated genes (1):
- fktn (fukutin): implicated via orthology, IEA based on FKTN (Hsa)

Disease: muscular dystrophy-dystroglycanopathy type B4
A muscular dystrophy-dystroglycanopathy type B characterized by muscular dystropy resulting from impaired glycosylation of dystroglycan in the absence of intellectual impairment that has material basis in homozygous or compound heterozygous mutation in the FKTN gene on chromosome 9q31.2.
Identifier: DOID:0112379
Synonyms: congenital muscular dystrophy-dystroglycanopathy without impaired intellectual development, type B4; congenital muscular dystrophy, FKTN-related; MDDGB4; MUSCULAR DYSTROPHY-DYSTROGLYCANOPATHY (CONGENITAL WITHOUT INTELLECTUAL DISABILITY), TYPE B4; muscular dystrophy-dystroglycanopathy (congenital without mental retardation), type B, 4
Parent terms: is a autosomal recessive disease; is a muscular dystrophy-dystroglycanopathy type B
